Organism: Mus musculus
Source: miEAA, miRBase Seed family mature

microRNAs (2):
- mmu-miR-7220-5p
- mmu-miR-7025-5p

microRNA set: GUGAGCU
